# NCI-H322M

Organism: Homo sapiens
Source: Harmonizome dataset Sanger Dependency Map Cancer Cell Line Proteomics
Set type: cell line
Association: gene-cell line associations by differential expression of genes across cell lines
Measurement: protein expression by mass spectrometry

cell line derived from Non-Small Cell Lung Carcinoma Tumour (Cell Model Passports, SIDM00117)

Higher abundance (100):
IDUA PLEKHA7 GPRC5A TSR1 NUCB2 ACO1 CPNE1 GOLPH3L RAB25 TXNRD2 BCL2L13 FBXO22 COMT SCAMP2 MGST1 PDE4DIP B4GALT5 TRPM4 CMAS TP53I3 PLXNB2 SWAP70 RAB10 PARVB KNG1
ZDHHC5 GINS2 SYNE2 ERGIC3 OCIAD1 PRDX3 NCAPG ABLIM1 EPB41L1 GDPD3 ECHS1 CAPN1 PLEKHA5 AFF2 NME3 ADD1 TNFAIP8 VILL RPRD1B TAF9B SIPA1 LHPP LOC100129924 ANK1 TBL2
ACADSB GOLGA7 EXOSC3 PDZD11 NDRG3 ERGIC2 RAB5B CAST IFT122 LANCL2 MSLN GPD2 KRT4 ADD3 YARS2 EML1 AKAP9 SPTBN2 ANXA9 RMDN1 MYCBP2 PIH1D1 LENG1 FREM2 OR8B8
EVPL CTNNA2 CHD1L TMX2 SPATS2 SUN5 LAMA5 AGRN MAN2B2 IGF1R CTNNA1 RABGAP1 CTNND1 PPL RAB11B FUT8 CD9 MUC16 CTNNB1 ALDH3A2 PRSS8 ARFIP2 CDCA8 ATRX MST1R

Lower abundance (99):
- AK1 (adenylate kinase 1)
- ATG3 (autophagy related 3)
- C5orf22 (chromosome 5 open reading frame 22)
- CARM1 (coactivator associated arginine methyltransferase 1)
- CGNL1 (cingulin like 1)
- CHAF1A (chromatin assembly factor 1 subunit A)
- CHST9 (carbohydrate sulfotransferase 9)
- CIAO1 (cytosolic iron-sulfur assembly component 1)
- CISD1 (CDGSH iron sulfur domain 1)
- COG6 (component of oligomeric golgi complex 6)
- CORO1C (coronin 1C)
- DCP1A (decapping mRNA 1A)
- DDX28 (DEAD-box helicase 28)
- DDX31 (DEAD-box helicase 31)
- DDX5 (DEAD-box helicase 5)
- DHPS (deoxyhypusine synthase)
- DHX8 (DEAH-box helicase 8)
- DICER1 (dicer 1, ribonuclease III)
- DNMT1 (DNA methyltransferase 1)
- DPP9 (dipeptidyl peptidase 9)
- EIF1 (eukaryotic translation initiation factor 1)
- EIF4G2 (eukaryotic translation initiation factor 4 gamma 2)
- EIF5B (eukaryotic translation initiation factor 5B)
- ELOVL1 (ELOVL fatty acid elongase 1)
- FARS2 (phenylalanyl-tRNA synthetase 2, mitochondrial)
- FERMT2 (FERM domain containing kindlin 2)
- GALK1 (galactokinase 1)
- GCC2 (GRIP and coiled-coil domain containing 2)
- GEMIN4 (gem nuclear organelle associated protein 4)
- GNB1L (G protein subunit beta 1 like)
- GNG4 (G protein subunit gamma 4)
- GRSF1 (G-rich RNA sequence binding factor 1)
- GSPT2 (G1 to S phase transition 2)
- HBS1L (HBS1 like translational GTPase)
- HPCAL1 (hippocalcin like 1)
- KCTD12 (potassium channel tetramerization domain containing 12)
- KCTD15 (potassium channel tetramerization domain containing 15)
- KIF20A (kinesin family member 20A)
- KLF16 (KLF transcription factor 16)
- KRABD3 (KRAB domain containing 3)
- LLPH (LLP homolog, long-term synaptic facilitation factor)
- LRRC8A (leucine rich repeat containing 8 VRAC subunit A)
- MED1 (mediator complex subunit 1)
- MGAT5 (alpha-1,6-mannosylglycoprotein 6-beta-N-acetylglucosaminyltransferase)
- MGMT (O-6-methylguanine-DNA methyltransferase)
- MPG (N-methylpurine DNA glycosylase)
- MTO1 (mitochondrial tRNA translation optimization 1)
- NCAPD2 (non-SMC condensin I complex subunit D2)
- NCK1 (NCK adaptor protein 1)
- NDUFA8 (NADH:ubiquinone oxidoreductase subunit A8)
- NFATC2IP (nuclear factor of activated T cells 2 interacting protein)
- NFRKB (nuclear factor related to kappaB binding protein)
- NLRP1 (NLR family pyrin domain containing 1)
- NOTCH1 (notch receptor 1)
- NT5DC1 (5'-nucleotidase domain containing 1)
- OBSL1 (obscurin like cytoskeletal adaptor 1)
- OGT (O-linked N-acetylglucosamine (GlcNAc) transferase)
- PARG (poly(ADP-ribose) glycohydrolase)
- PDE6D (phosphodiesterase 6D)
- PGK2 (phosphoglycerate kinase 2)
- PPIP5K2 (diphosphoinositol pentakisphosphate kinase 2)
- PPP1CC (protein phosphatase 1 catalytic subunit gamma)
- PREX1 (phosphatidylinositol-3,4,5-trisphosphate dependent Rac exchange factor 1)
- PRPSAP1 (phosphoribosyl pyrophosphate synthetase associated protein 1)
- RABGGTA (Rab geranylgeranyltransferase subunit alpha)
- RNASEH2A (ribonuclease H2 subunit A)
- RPAP3 (RNA polymerase II associated protein 3)
- RPP30 (ribonuclease P/MRP subunit p30)
- RPS19P3 (ribosomal protein S19 pseudogene 3)
- SERPINB1 (serpin family B member 1)
- SIPA1L3 (signal induced proliferation associated 1 like 3)
- SKIC3 (SKI3 subunit of superkiller complex)
- SLC25A46 (solute carrier family 25 member 46)
- SLX9 (SLX9 ribosome biogenesis factor)
- SMAP1 (small ArfGAP 1)
- SMARCD1 (SWI/SNF related BAF chromatin remodeling complex subunit D1)
- SNORA49 (small nucleolar RNA, H/ACA box 49)
- SPECC1L (sperm antigen with calponin homology and coiled-coil domains 1 like)
- SPEN (spen family transcriptional repressor)
- SSBP1 (single stranded DNA binding protein 1)
- SUPT7L (SPT7 like, STAGA complex subunit gamma)
- SYNCRIP (synaptotagmin binding cytoplasmic RNA interacting protein)
- TAF5 (TATA-box binding protein associated factor 5)
- TAF6 (TATA-box binding protein associated factor 6)
- TMA16 (translation machinery associated 16 homolog)
- TMEM263 (transmembrane protein 263)
- TMOD1 (tropomodulin 1)
- TMOD2 (tropomodulin 2)
- TPX2 (TPX2 microtubule nucleation factor)
- TRIP6 (thyroid hormone receptor interactor 6)
- TSC22D2 (TSC22 domain family member 2)
- TTC4 (tetratricopeptide repeat domain 4)
- TXLNG (taxilin gamma)
- UBR7 (ubiquitin protein ligase E3 component n-recognin 7)
- UCP1 (uncoupling protein 1)
- URB1 (URB1 ribosome biogenesis factor)
- WRAP73 (WD repeat containing, antisense to TP73)
- YBX1 (Y-box binding protein 1)
- YTHDF2 (YTH N6-methyladenosine RNA binding protein F2)

Link: https://cellmodelpassports.sanger.ac.uk/passports/SIDM00117
